# alpha-methylacyl-CoA racemase activity

Organism: Mus musculus
Source: Gene Ontology annotations
Aspect: molecular function
Evidence codes: IBA biological aspect of ancestor; IEA electronic annotation; ISO sequence orthology; ISS sequence or structural similarity; TAS traceable author statement

Catalysis of the reaction: (2S)-2-methylacyl-CoA = (2R)-2-methylacyl-CoA.

Genes annotated directly (1):
- Amacr (alpha-methylacyl-CoA racemase): enables, TAS PMID:11060344; IEA; ISS; IBA; 1 more

Identifier: GO:0008111
Parent terms: is a racemase and epimerase activity
